SLC1A6 (Homo sapiens): relations recorded in curated interaction databases

SLC1A6 interacts with ARHGEF11 (HPRD) [PMID 11242047]; ARIH2 (IntAct/BioGRID/HPRD) [PMID 16169070]; RIGI (BioGRID) [PMID 32513696].